# rofecoxib

Organism: Homo sapiens
Source: DSigDB
Evidence: approved drug, ChEMBL activity

Targets (1):
- ALDH1A1 (aldehyde dehydrogenase 1 family member A1): Potency 2818.4 nM
